# 1,4-alpha-oligoglucan phosphorylase activity

Organism: Bos taurus
Source: Gene Ontology annotations
Aspect: molecular function
Evidence codes: IEA electronic annotation; ISS sequence or structural similarity

Catalysis of the reaction: 1,4-alpha-D-glucosyl(n) + phosphate = 1,4-alpha-D-glucosyl(n-1) + alpha-D-glucose 1-phosphate.

Genes annotated directly (3):
- PYGB (glycogen phosphorylase B): enables, IEA
- PYGL (glycogen phosphorylase L): enables, IEA; ISS
- PYGM (glycogen phosphorylase, muscle associated): enables, IEA

Identifier: GO:0004645
Parent terms: is a hexosyltransferase activity
Child terms with annotated genes: glycogen phosphorylase activity (3)
